Organism: Mus musculus
Source: Enrichr library MGI Mammalian Phenotype 2017
Set type: genes associated with a phenotype

Genes (94):
Acan, Actg1, Adgrv1, Alg10, Apoe, Aqp4, Arsa, Atoh1, Atp2b2, Axin1, Barhl1, Bdnf, Cacna1d, Casp3, Cdh23, Celsr1, Cldn11, Cldn14, Cldn9, Clic5, Clrn1, Csf1r, Ctnnb1, Ctsd, Ednrb,
Elmod1, Emx2, Espn, Eya1, Fbxo11, Fbxo2, Fgf20, Fgfr3, Fign, Foxi1, Gfi1, Gjb6, Gpsm2, Grxcr1, Gusb, Hars1, Idua, Ikzf2, Ildr1, KCNE1B, Kcnq1, Kit, Lhfpl5, Lmx1a, Marveld2,
Mcoln3, Mecom, Mir96, Msrb3, Psap, Myo15a, Myo6, Myo7a, Ndp, Ocm, Otof, Otog, Pax8, Pcdh15, Pou1f1, Pou3f4, Pou4f3, Ptprq, Pmp22, Rdx, Ror1, S1pr2, Sall1, Scarb2, Slc12a6,
Slc12a7, Slc17a8, Slc26a4, Slc26a5, Slc4a2, Sod1, Sox2, Sptbn4, Srrm4, Tgif1, Thrb, Tmc1, Tmprss3, Tnfrsf11b, Tshr, Ush1c, Ush1g, Usp53, Whrn

Gene list: MP:0001967 deafness
